GO term: monoatomic ion transmembrane transporter activity
Species: Saccharomyces cerevisiae S288C
Database: Gene Ontology annotations
Description: Enables the transfer of an ion from one side of a membrane to the other.
Identifier: GO:0015075
Synonyms: ion transporter activity
Parent terms: is a transmembrane transporter activity
Child terms with annotated genes: monoatomic ion channel activity (31); monoatomic cation transmembrane transporter activity (167); monoatomic anion transmembrane transporter activity (7); active monoatomic ion transmembrane transporter activity (60)
Aspect: molecular function
Evidence codes: IEA electronic annotation

Genes annotated directly (1):
- FSF1 (Fsf1p): enables, IEA

Further genes annotated to more specific terms (173):
AI2 AI3 AI4 AI5_ALPHA ALR1 ALR2 ATP1 ATP14 ATP15 ATP16 ATP17 ATP18 ATP19 ATP2 ATP20 ATP3 ATP4 ATP5 ATP6 ATP7 ATP8 ATX2 BPT1 BXI1 CCC1
CCC2 CCH1 CIN10 COB COR1 COT1 COX1 COX12 COX13 COX2 COX3 COX4 COX5A COX5B COX6 COX7 COX8 COX9 CSC1 CSG2 CTR1 CTR2 CTR3 CYT1 DAL4
ECM27 ENA1 ENA2 ENA5 FET3 FET4 FEX1 FEX2 FTH1 FTR1 FUI1 FUR4 GAL2 GDT1 GEF1 GEX2 HXT1 HXT10 HXT11 HXT13 HXT14 HXT15 HXT16 HXT17 HXT2
HXT3 HXT4 HXT5 HXT6 HXT7 HXT8 HXT9 ITR1 ITR2 JEN1 KCH1 KHA1 MAL11 MAL31 MFM1 MID1 MME1 MMT1 MMT2 MNR2 MPH2 MPH3 MRS2 MRS3 MRS4
MSC2 NHA1 NHX1 OLI1 PCA1 PFK1 PFK2 PHM7 PHO84 PHO89 PIC2 PMA1 PMA2 PMC1 PMR1 POR1 POR2 PRM6 QCR10 QCR2 QCR6 QCR7 QCR8 QCR9 QDR2
RGT2 RIP1 RSN1 SMF1 SMF2 SMF3 SNF3 SPO75 STL1 STV1 TIM11 TOK1 TRK1 TRK2 UGA4 VCX1 VHC1 VMA1 VMA10 VMA11 VMA13 VMA16 VMA2 VMA3 VMA4
VMA5 VMA6 VMA7 VMA8 VMA9 VNX1 VOA1 VPH1 YCF1 YCR023C YCX1 YDL199C YFL040W YKE4 YOR1 YPK9 YPR170W-B YVC1 ZRC1 ZRG17 ZRT1 ZRT2 ZRT3
